Relations of Homo sapiens DOK2 in MSigDB transcription factor motif sets, through Pathway Commons

DOK2 has its expression controlled by GATA1; LMO2; RUNX1; SPI1.